Organism: Xenopus laevis
Source: Alliance of Genome Resources disease annotations
Evidence codes: IEA electronic annotation

Associated genes (1):
- brwd1.L (bromodomain and WD repeat domain containing 1 L homeolog): implicated via orthology, IEA based on BRWD1 (Hsa)

Disease: primary ciliary dyskinesia 51
A primary ciliary dyskinesia characterized by male infertility with markedly reduced progressive motility and multiple morphologic abnormalities of the flagella, chronic rhinosinusitis and bronchitis, and recurrent upper and lower respiratory infections that has material basis in homozygous or compound heterozygous mutation in the BRWD1 gene on chromosome 21q22. Situs abnormalities have been reported.
Identifier: DOID:0070764
Synonyms: BRWD1-related condition; CILD51
Parent terms: is a autosomal recessive disease; is a primary ciliary dyskinesia
